Gene set: increased uterus weight
Species: Mus musculus (genes given as human orthologs)
Database: Harmonizome dataset MPO Gene-Phenotype Associations
Description: increase in the weight of the female organ of gestation (Mammalian Phenotype Ontology, MP_0004904)
Link: http://www.informatics.jax.org/searches/Phat.cgi?id=MP:0004904
Set type: phenotype
Association: gene-phenotype associations from phenotyping studies of knockout mice
Measurement: association by various assays depending on phenotype

Genes (10):
- GHR (growth hormone receptor)
- CHST10 (carbohydrate sulfotransferase 10)
- NR5A2 (nuclear receptor subfamily 5 group A member 2)
- PHB2 (prohibitin 2)
- ERRFI1 (ERBB receptor feedback inhibitor 1)
- EPHA1 (EPH receptor A1)
- ESR1 (estrogen receptor 1)
- CHST8 (carbohydrate sulfotransferase 8)
- FSHR (follicle stimulating hormone receptor)
- TIMP1 (TIMP metallopeptidase inhibitor 1)
